microRNA set: Kcnc3
Species: Mus musculus
Database: miEAA, miRTarBase mature

microRNAs (7):
- mmu-miR-129-5p
- mmu-miR-15a-5p
- mmu-miR-1897-5p
- mmu-miR-24-3p
- mmu-miR-425-5p
- mmu-miR-541-5p
- mmu-miR-686
